# cellular response to phosphate starvation

Organism: Candida albicans SC5314
Source: Gene Ontology annotations
Aspect: biological process
Evidence codes: IBA biological aspect of ancestor; IMP mutant phenotype

Any process that results in a change in state or activity of a cell (in terms of movement, secretion, enzyme production, gene expression, etc.) as a result of deprivation of phosphate.

Genes annotated directly (2):
- PHO4 (phosphate-sensing transcription factor): acts upstream of or within, IMP PMID:27385340
- SYG1 (Syg1p): involved in, IBA

Identifier: GO:0016036
Parent terms: is a cellular response to starvation
